Gene set: Erlotinib
Species: Homo sapiens
Database: Harmonizome dataset DrugBank Drug Targets
Link: http://www.drugbank.ca/drugs/DB00530
Set type: drug
Association: protein-drug associations by manual literature curation
Measurement: association by literature curation

Genes (13):
- ABCB1 (ATP binding cassette subfamily B member 1)
- ABCG2 (ATP binding cassette subfamily G member 2 (JR blood group))
- ALB (albumin)
- CYP1A1 (cytochrome P450 family 1 subfamily A member 1)
- CYP1A2 (cytochrome P450 family 1 subfamily A member 2)
- CYP1B1 (cytochrome P450 family 1 subfamily B member 1)
- CYP2C8 (cytochrome P450 family 2 subfamily C member 8)
- CYP2D6 (cytochrome P450 family 2 subfamily D member 6 (gene/pseudogene))
- CYP3A5 (cytochrome P450 family 3 subfamily A member 5)
- EGFR (epidermal growth factor receptor)
- NR1I2 (nuclear receptor subfamily 1 group I member 2)
- ORM1 (orosomucoid 1)
- UGT1A1 (UDP glucuronosyltransferase family 1 member A1)
